# positive regulation of integrin-mediated signaling pathway

Organism: Drosophila melanogaster
Source: Gene Ontology annotations
Aspect: biological process
Evidence codes: IBA biological aspect of ancestor; IMP mutant phenotype

Any process that activates or increases the frequency, rate or extent of integrin-mediated signaling pathway.

Genes annotated directly (3):
- stck (steamer duck): involved in, IBA
- shv (shriveled): involved in, IMP PMID:27191715; IMP PMID:28219985
- Mp (Multiplexin): involved in, IMP PMID:23454281

Identifier: GO:2001046
Synonyms: positive regulation of integrin-mediated signalling pathway
Parent terms: is a positive regulation of signal transduction; is a regulation of integrin-mediated signaling pathway
Regulates: positively regulates integrin-mediated signaling pathway
